microRNA set: MIR771
Organism: Arabidopsis thaliana
Source: miEAA, miRBase Family precursor

microRNAs (1):
- ath-MIR771
